# multicellular organism growth

Organism: Caenorhabditis elegans
Source: Gene Ontology annotations
Aspect: biological process
Evidence codes: IGI genetic interaction; IMP mutant phenotype

The increase in size or mass of an entire multicellular organism, as opposed to cell growth.

Genes annotated directly (17):
- cutc-1 (Copper homeostasis protein cutC homolog): involved in, IMP PMID:18723824
- eat-3 (Dynamin-like GTPase OPA1, mitochondrial): involved in, IMP PMID:18454199
- elo-2 (Long chain fatty acid elongase 2): involved in, IMP PMID:18424809
- fat-3 (Delta(6)-fatty-acid desaturase fat-3;Fatty acid desaturase domain-containing protein): involved in, IMP PMID:11972048
- gon-14 (HAT C-terminal dimerization domain-containing protein): involved in, IGI with itr-1 PMID:15133127
- haf-4 (ABC-type antigen peptide transporter): involved in, IMP PMID:19403699
- haf-9 (ABC-type antigen peptide transporter): involved in, IMP PMID:19403699
- hil-1 (Histone H1.X): involved in, IMP PMID:12082149
- hrdl-1 (E3 ubiquitin-protein ligase hrd-like protein 1): involved in, IGI with sel-11, marc-6 PMID:17825049
- ift-74 (Intraflagellar transport protein 74 homolog): involved in, IMP PMID:17535250
- ift-81 (Intraflagellar transport protein 81 homolog): involved in, IMP PMID:17535250
- lon-8 (Protein lon-8): acts upstream of or within negative effect, IMP PMID:17374156
- marc-6 (RING-type E3 ubiquitin transferase): involved in, IGI with hrdl-1, sel-11 PMID:17825049
- mboa-7 (Membrane-bound acylglycerophosphatidylinositol O-acyltransferase mboa-7): involved in, IGI with fat-1, fat-4 PMID:18094042
- nekl-3 (Serine/threonine-protein kinase nekl-3): involved in, IGI with nekl-2 (happens during WBls:0000027) PMID:25523392
- sel-11 (E3 ubiquitin-protein ligase hrd-1): involved in, IGI with hrdl-1, marc-6 PMID:17825049
- trpp-3 (Trafficking protein particle complex subunit 3 homolog): involved in, IMP PMID:12619137

Identifier: GO:0035264
Parent terms: is a multicellular organismal process; is a developmental growth
